PMC12079334-ADVS-12-2501734-s002.pdf-149-ENSG00000180357_ZNF609
Homo sapiens, Harmonizome dataset Rummagene Transcription Factor Associations 2026

Study: PMC12079334
Set type: transcription factor
Association: gene-transcription factor associations from automated text-mining of biomedical literature
Measurement: association by text-mining

Genes (61):
AAGAB, ADPGK, ANKDD1A, ANP32A, ARID3B, ARIH1, BBS4, C15orf61, CALML4, CD276, CLK3, CLN6, CLPX, DENND4A, DIS3L, DPP8, FEM1B, GLCE, HACD3, HEXA, INTS14, IQCH, KIF23, LARP6, LCTL,
LRRC49, MAP2K1, MAP2K5, MTFMT, MYO9A, NEO1, NPTN, OAZ2, PARP16, PARP6, PDCD7, PIAS1, PIF1, PKM, PLEKHO2, PML, RAB11A, RBPMS2, RPL4, RPLP1, SEMA7A, SENP8, SLC24A1, SMAD3, SMAD6,
SNAPC5, SPG21, STOML1, THAP10, THSD4, TIPIN, TLE3, UACA, UBAP1L, UBL7, ZWILCH
